Organism: Saccharomyces cerevisiae S288C
Source: Gene Ontology annotations
Aspect: biological process
Evidence codes: IBA biological aspect of ancestor; IEA electronic annotation; IGI genetic interaction; RCA reviewed computational analysis

Genes annotated directly (4):
- AAT1 (aspartate transaminase AAT1): involved in, RCA
- AAT2 (aspartate transaminase AAT2): involved in, RCA
- ASN1 (asparagine synthase (glutamine-hydrolyzing) 1): involved in, IGI with ASN2 PMID:8951815; IEA; IBA; RCA
- ASN2 (asparagine synthase (glutamine-hydrolyzing) 2): involved in, IGI with ASN1 PMID:8951815; IEA; IBA; RCA

GO term: L-asparagine biosynthetic process
The chemical reactions and pathways resulting in the formation of asparagine, (2S)-2-amino-3-carbamoylpropanoic acid.
Identifier: GO:0070981
Synonyms: L-asparagine anabolism; L-asparagine biosynthesis; L-asparagine formation; L-asparagine synthesis
Parent terms: is a aspartate family amino acid biosynthetic process
